dendritic shaft (GO:0043198)
Mus musculus, miEAA, GO Annotations indirect mature

microRNAs (161):
mmu-let-7b-5p, mmu-miR-1187, mmu-miR-1192, mmu-miR-1193-5p, mmu-miR-1195, mmu-miR-1198-5p, mmu-miR-124-3p, mmu-miR-128-3p, mmu-miR-129-5p, mmu-miR-1306-5p, mmu-miR-130a-3p, mmu-miR-130b-3p, mmu-miR-132-3p, mmu-miR-136-5p, mmu-miR-139-5p, mmu-miR-148a-3p, mmu-miR-148b-3p, mmu-miR-149-5p, mmu-miR-152-3p, mmu-miR-153-3p, mmu-miR-155-5p, mmu-miR-15a-5p, mmu-miR-17-5p, mmu-miR-181a-5p, mmu-miR-1843b-5p,
mmu-miR-185-5p, mmu-miR-188-5p, mmu-miR-1894-3p, mmu-miR-1897-5p, mmu-miR-190a-5p, mmu-miR-1942, mmu-miR-1955-3p, mmu-miR-1958, mmu-miR-199a-3p, mmu-miR-199a-5p, mmu-miR-199b-3p, mmu-miR-19a-3p, mmu-miR-19b-3p, mmu-miR-200a-3p, mmu-miR-200b-3p, mmu-miR-200c-3p, mmu-miR-203-5p, mmu-miR-205-5p, mmu-miR-212-3p, mmu-miR-2136, mmu-miR-218-5p, mmu-miR-223-3p, mmu-miR-24-3p, mmu-miR-26a-5p, mmu-miR-27a-3p,
mmu-miR-27b-3p, mmu-miR-297a-5p, mmu-miR-297b-3p, mmu-miR-297b-5p, mmu-miR-297c-5p, mmu-miR-301a-3p, mmu-miR-301b-3p, mmu-miR-3065-5p, mmu-miR-3071-5p, mmu-miR-3082-5p, mmu-miR-3089-5p, mmu-miR-30e-5p, mmu-miR-3100-3p, mmu-miR-3108-5p, mmu-miR-324-3p, mmu-miR-329-3p, mmu-miR-335-3p, mmu-miR-340-5p, mmu-miR-342-3p, mmu-miR-344-3p, mmu-miR-344d-3p, mmu-miR-344e-3p, mmu-miR-3470b, mmu-miR-34b-5p, mmu-miR-362-3p,
mmu-miR-362-5p, mmu-miR-363-5p, mmu-miR-369-3p, mmu-miR-374b-5p, mmu-miR-374c-5p, mmu-miR-377-3p, mmu-miR-379-5p, mmu-miR-382-5p, mmu-miR-410-3p, mmu-miR-411-5p, mmu-miR-425-5p, mmu-miR-429-3p, mmu-miR-434-3p, mmu-miR-448-3p, mmu-miR-466a-3p, mmu-miR-466a-5p, mmu-miR-466d-3p, mmu-miR-466d-5p, mmu-miR-466e-3p, mmu-miR-466e-5p, mmu-miR-466f-3p, mmu-miR-466h-5p, mmu-miR-466i-3p, mmu-miR-466i-5p, mmu-miR-466j,
mmu-miR-466k, mmu-miR-466l-3p, mmu-miR-466l-5p, mmu-miR-466m-3p, mmu-miR-466m-5p, mmu-miR-466n-3p, mmu-miR-466n-5p, mmu-miR-466o-3p, mmu-miR-466p-5p, mmu-miR-466q, mmu-miR-467f, mmu-miR-467g, mmu-miR-471-3p, mmu-miR-488-3p, mmu-miR-495-3p, mmu-miR-5101, mmu-miR-5104, mmu-miR-511-3p, mmu-miR-5124a, mmu-miR-5135, mmu-miR-539-5p, mmu-miR-541-5p, mmu-miR-542-3p, mmu-miR-574-5p, mmu-miR-592-5p,
mmu-miR-665-3p, mmu-miR-669a-5p, mmu-miR-669b-5p, mmu-miR-669c-3p, mmu-miR-669f-3p, mmu-miR-669f-5p, mmu-miR-669i, mmu-miR-669j, mmu-miR-669l-5p, mmu-miR-669m-3p, mmu-miR-669m-5p, mmu-miR-669n, mmu-miR-669p-5p, mmu-miR-672-3p, mmu-miR-672-5p, mmu-miR-673-5p, mmu-miR-680, mmu-miR-686, mmu-miR-690, mmu-miR-692, mmu-miR-694, mmu-miR-7018-3p, mmu-miR-7023-3p, mmu-miR-7068-3p, mmu-miR-709,
mmu-miR-712-5p, mmu-miR-743b-5p, mmu-miR-758-3p, mmu-miR-759, mmu-miR-764-3p, mmu-miR-764-5p, mmu-miR-7b-5p, mmu-miR-804, mmu-miR-872-5p, mmu-miR-876-5p, mmu-miR-9-5p
